Organism: Homo sapiens
Source: ChEA3 tissue library, prostate
Content: genes co-expressed with the factor in samples of this tissue

Co-expressed genes (300):
HCFC1, ZC3H4, PRR12, POM121C, DHX34, PRRC2A, SMPD4, TGFBRAP1, NUP214, POLR1A, TTLL4, POM121, SAP130, RPTOR, PTPN23, FOXK1, RAI1, BRD4, RUBCN, SMARCA4, SIPA1L3, SRCAP, MTCL2, HUWE1, DIDO1,
MAML1, FOXP4, SEC16A, TRRAP, FAM193A, DOT1L, CRTC1, RFX1, TET3, HTT, NBEAL2, SETD1B, PLAGL2, NCOR2, CABIN1, FBRSL1, TNRC18, BRPF1, CHERP, PCDH1, RTEL1-TNFRSF6B, ZNF865, RPAP1, CCDC97, BCORL1,
BRPF3, CNOT3, KMT2B, ZNF574, BICRA, PPRC1, NFIC, MRTFA, PRRC2B, AGAP1, STK35, IQSEC1, JADE2, URB1, PIP5K1C, WIZ, SETD1A, INTS1, ZNF746, ATG9A, PTPRS, SP2, NPRL3, ZBTB7A, QRICH1,
EPS15L1, MAST3, CAMSAP3, KIAA1671, PLXNB1, ANKS1A, ZNF592, MED25, ZNF335, PIEZO1, KMT2D, ZC3H3, SYNGAP1, NCOA6, REXO1, NDST1, RNF44, ESRP2, TCOF1, TAF4, GATAD2A, CAD, LARP1, ATXN2L, ZFP41,
SAMD4B, SACK1H, SCAF1, VAC14, OTX1, DTX2P1, RIPOR1, RP11-274B21.3, PKD1P1, ASXL1, RP11-958N24.1, ZHX3, TSC2, MAP4, ANKRD52, PROSER3, FAAP100, CAPN15, RAPGEF1, ZSCAN22, TTYH3, EP400, PKD1, DTX2, PSD4,
PLXNB2, POLR2A, ZMIZ2, CEP170B, ZNF469, ZNF341, FYCO1, POLM, PLEC, PRPF8, SLC26A1, SLC9A8, RAB11FIP5, TBC1D9B, DVL3, CAMTA2, PCNX3, SPHK2, HDAC4, NACC2, IQCE, MYO9B, PHRF1, TMEM214, DGCR8,
HMGXB3, IDUA, PRRT3, MOB3A, MAP1S, EPN1, SH3PXD2B, PIAS4, PACS2, TBC1D25, COPS7B, WWC1, SYMPK, CIC, LRP5, SBF1, C6orf132, TBC1D16, GRWD1, SAMD10, KLHL29, MTG2, ARHGAP35, RREB1, CNNM3,
RNPEPL1, NISCH, PLXNA2, RP11-5A19.5, LMTK2, PKP4, ZNRF3, BLOC1S3, MED26, MAU2, BCL9L, PLEKHM1, AC093838.4, PKD1P6, GAK, ZC3H18, DNM2, MICALL1, ZBTB47, SCAF4, IL17RA, CAPN10, BCR, UPF1, MTSS2,
CASKIN2, WDR81, SLC4A3, NCKIPSD, TAPBP, MED12, PRAG1, ARHGAP33, MARK2, DMWD, TRIM26, PCNT, SRRM2, FBRS, ZSCAN25, PPARGC1B, ZCCHC14, SIN3B, DOCK6, MN1, FHIP2B, TTI1, LRCH4, GPR75, ZC3H7B,
PPM1F, C19orf47, ATN1, TECPR1, AP3D1, CLASP1, ARHGEF34P, RNF31, PPP1R10, TMEM94, RANBP3, SYVN1, AP2A1, DHX35, PLXNA1, MGRN1, TMEM127, SH3BP4, TOB2, SH3RF3, CTDSP1, ATP13A1, KDM5C, OSBPL5, MLLT1,
RP11-274B21.4, RP11-152F13.13, PRDM15, ARRDC1, ANKMY1, GEMIN4, EDC4, EVC, CASTOR2, ITPR3, PLXNA3, CCDC142, MYO7B, TRERF1, FASN, ZNF710, ELL, FBXL8, WDR33, NUP62, MED22, TOP3B, AMDHD1, USP36, NECTIN1,
PCDHGC4, D2HGDH, AC093616.4, SPPL2B, AC005077.14, HIPK2, PCDHGB6, CCDC88C, PPIL2, RAVER1, SDHAP2, SRC, ASXL2, ABL1, MLLT6, IP6K1, EP300, THAP4, FAM53B, KDM4B, CUX1, ZNF512B, NUP188, ADCY3, TRAPPC9

Transcription factor: ZNF142 (zinc finger protein 142)
